Triphysaria versicolor: curated Gene Ontology annotations
Source: UniProt-GOA
Evidence codes: EXP inferred from experiment

quinone reductase (NADPH) activity (molecular function, GO:0003960)
- Q9AYU1 (Quinone-oxidoreductase QR1, chloroplastic): enables, EXP PMID:20424175
